Structure: integument (part 2 of 2)
Species: Danio rerio
Database: Alliance of Genome Resources curated wild-type expression
Description: The outer protective barrier that separates the animal from its aquatic environment.
Identifier: ZFA:0000368
Synonyms: skin
Parent terms: is a surface structure
Child terms with annotated genes: epidermis (427); barbel (37); dermis (78); hypodermis (17); melanophore stripe (4); integument ionocyte (25); NaK ionocyte (11); vH ionocyte (12); NCC ionocyte (3); breeding tubercle (6); melanocyte (34); mucus secreting cell (85); xanthophore (26); iridophore (14)
Aspect: zebrafish anatomy
Further genes annotated only to more specific terms: 541

Genes expressed here, continued:
- dnmt3ab (DNA methyltransferase 3 alpha b): (Adult, RT-PCR) PMID:22450363
- mycbp2: (Adult, RT-PCR) PMID:20143133
- vps39 (VPS39 subunit of HOPS complex): (Hatching:Long-pec, RNA in situ) PMID:18077594; (Larval:Day 5, RNA in situ) PMID:18077594
- tmem47: (Adult, RT-PCR) PMID:23726886
- yap1: (Gastrula:Bud, immunohistochemistry) PMID:35635436; (Segmentation:20-25 somites, immunohistochemistry) PMID:35635436
- dhfr: (Juvenile:Days 30-44, RT-PCR) PMID:38324257
- wnt7ba: (Juvenile:Days 30-44, RT-PCR) PMID:35372349
- slc2a9l2: (Adult, RT-PCR) PMID:19458281
- ahsa1a: (Adult, RT-PCR) PMID:35830921
- sting1: (Adult, RT-PCR) PMID:32285982
- slc8a4a: (Adult, RT-PCR) PMID:17915033
- itgb1b.2: (Adult, RT-PCR) PMID:16787535
- adgrg1: (Adult, RT-PCR) PMID:25715737
- dnase2b: (Adult, RT-PCR) PMID:25127661
- tspan3a (tetraspanin 3a): (Adult, RT-PCR) PMID:24734316
- neu3.3: (Adult, RT-PCR) PMID:30405127
- cgasa: (Adult, RT-PCR) PMID:32285982
- adgrv1: (Adult, RT-PCR) PMID:25715737
- trpc5a: (Adult, RT-PCR) PMID:23943873
- cxadr: (Adult, immunohistochemistry) PMID:18062954; (Larval:Day 4, immunohistochemistry) PMID:18062954
- ago1: (Adult, RT-PCR) PMID:21556854
- nos2b: (Adult, RT-PCR) PMID:19501636
- cd58 (CD58 molecule): (Adult, RT-PCR) PMID:29904386
- mbnl3: (Adult, RT-PCR) PMID:18606240
- adgrb1b: (Adult, RT-PCR) PMID:25715737
- opn8a: (Adult, expression assay) PMID:26450929
- pygb: (Adult, RT-PCR) PMID:20138234
- gja5b: (Adult, RT-PCR) PMID:16845369
- itln5: (Adult, RT-PCR) PMID:19100836
- linc.sox4a: (Adult, RT-PCR) PMID:31043511
- amer2: (Adult, RT-PCR) PMID:31290212
- cry4: (Adult, RT-PCR) PMID:27614751
- adamts7: (Adult, RT-PCR) PMID:25879701
- rhol: (Adult, expression assay) PMID:26450929
- grik2: (Adult, RT-PCR) PMID:36011351
- atp6v0ca: (Adult, RT-PCR) PMID:23375000
- khdrbs1a: (Adult, RT-PCR) PMID:29354154
- cd59a: (Adult, RT-PCR) PMID:23707788
- ccnh: (Adult, RT-PCR) PMID:17287831
- abcb5: (Adult, RNA in situ) PMID:34921178
- vip: (Adult, RT-PCR) PMID:18757498
- aqp3b: (Adult, RT-PCR) PMID:19939263; (Adult, RT-PCR) PMID:20149227
- adamts15a: (Adult, RT-PCR) PMID:25879701
- pygmb: (Adult, RT-PCR) PMID:20138234
- zgc:100846: (Adult, RT-PCR) PMID:23720273
- pparaa: (Adult, RT-PCR) PMID:32710562
- ctdsp2: (Adult, RT-PCR) PMID:22215807
- col4a6: (Pharyngula:Prim-25, RT-PCR) PMID:37002899
- irf4a: (Adult, RT-PCR) PMID:25735871
- tuba1b: (Adult, RT-PCR) PMID:17492136
- foxi3b: (Pharyngula:Prim-5, RNA in situ) PMID:19268451; (Pharyngula:Prim-25, immunohistochemistry) PMID:19268451; 1 more
- opn5 (opsin 5): (Adult, expression assay) PMID:26450929
- soat1: (Adult, RT-PCR) PMID:27936201
- mkrn1: (Adult, RT-PCR) PMID:21172006
- atp2b2: (Adult, RT-PCR) PMID:17915033
- matn4 (matrilin 4): (Larval:Day 5, immunohistochemistry) PMID:15588228
- epcam: (Hatching:Long-pec, RNA in situ) PMID:19609345; (Pharyngula:Prim-5, RNA in situ) PMID:19609345
- pax7b: (Adult, RNA-seq) PMID:41639367
- adgre18: (Adult, RT-PCR) PMID:25715737
- fsta: (Adult, RT-PCR) PMID:18074148
- pygma: (Adult, RT-PCR) PMID:20138234
- fabp7b: (Adult, RT-PCR) PMID:24299108
- atp1a1a.4: (Pharyngula:Prim-15, RNA in situ) PMID:21262879; (Pharyngula:Prim-5, RNA in situ) PMID:21262879
- gjb1a: (Juvenile:Days 45-89, RT-PCR) PMID:24811980
- itgb1b.1: (Adult, RT-PCR) PMID:16787535
- tmtopsa (teleost multiple tissue opsin a): (Adult, expression assay) PMID:26450929
- cxcr2: (Adult, RT-PCR) PMID:19941893
- slc25a5: (Adult, RT-PCR) PMID:21281742
- tet1 (tet methylcytosine dioxygenase 1): (Adult, RT-PCR) PMID:24396069
- kiss1: (Adult, RT-PCR) PMID:19084576
- ighm: (Adult, RT-PCR) PMID:36334699
- cd86 (CD86 molecule): (Adult, RT-PCR) PMID:24532580
- atf5b: (Adult, RT-PCR) PMID:35226401
- gnav1: (Adult, RT-PCR) PMID:19164534
- krt4 (keratin 4): (Segmentation:20-25 somites, RNA in situ) PMID:31431477; (Larval:Protruding-mouth, RNA in situ) PMID:31431477; 1 more
- opn1lw2: (Adult, expression assay) PMID:26450929
- grhl3: (Gastrula:Bud, RNA in situ) PMID:29242584; (Segmentation:14-19 somites, RNA in situ) PMID:29242584; 2 more
- opn4b: (Adult, expression assay) PMID:26450929
- st6galnac6: (Adult, RT-PCR) PMID:30405127
- opn7a: (Adult, expression assay) PMID:26450929
- ago4: (Adult, RT-PCR) PMID:21556854
- tmtops2b: (Adult, expression assay) PMID:26450929
- tulp3: (Adult, RT-PCR) PMID:35397207
- tbx21 (T-box transcription factor 21): (Adult, RT-PCR) PMID:19961539
- cygb1: (Adult, RT-PCR) PMID:16199220
- ggh: (Juvenile:Days 30-44, RT-PCR) PMID:38324257
- aqp3a: (Adult, RT-PCR) PMID:19939263; (Adult, RT-PCR) PMID:20149227
- mkxa: (Adult, RT-PCR) PMID:20014404
- tjp1a: (Segmentation:5-9 somites, immunohistochemistry) PMID:19759292; (Segmentation:10-13 somites, immunohistochemistry) PMID:19759292; 1 more
- ifng1: (Adult, RT-PCR) PMID:36334699
- tjp3: (Hatching:Long-pec, immunohistochemistry) PMID:18275946; (Pharyngula:Prim-5, immunohistochemistry) PMID:18275946
- nkx2-3: (Hatching:Pec-fin, RNA in situ) PMID:18489000
- parapinopsina (parapinopsin a): (Adult, expression assay) PMID:26450929
- atp13a2: (Adult, RT-PCR) PMID:32954262
- il4r.2: (Adult, RT-PCR) PMID:22547699
- st3gal4: (Adult, RT-PCR) PMID:30405127
- ago3b: (Adult, RT-PCR) PMID:21556854
- cdkl1: (Adult, RT-PCR) PMID:21747697
- col17a1a: (Hatching:Long-pec, RNA in situ) PMID:20670682
- adamts14: (Adult, RT-PCR) PMID:25879701
- bco2b: (Adult, RNA-seq) PMID:41639367
- adgrg12: (Adult, RT-PCR) PMID:25715737
- trpm4a: (Adult, RT-PCR) PMID:23943873
- cped1: (Adult, RT-PCR) PMID:39776615
- defbl1: (Adult, RT-PCR) PMID:16540171
- ltbp3: (Hatching:Long-pec, RNA in situ) PMID:31828546
- insrb: (Adult, RT-PCR) PMID:20138234
- cldn11a (claudin 11a): (Adult, RT-PCR) PMID:23726886
- crb2a: (Pharyngula:Prim-15, RNA in situ) PMID:17092952
- adamts8a: (Adult, RT-PCR) PMID:25879701
- selenbp1: (Adult, RT-PCR) PMID:29738878
- s100z: (Adult, RT-PCR) PMID:18275604
- adra2a (adrenoceptor alpha 2A): (Adult, RT-PCR) PMID:16000146
- zfpl1 (zinc finger protein-like 1): (Adult, RT-PCR) PMID:22210625
- cav1: (Hatching:Long-pec, RNA in situ) PMID:17148682; (Larval:Protruding-mouth, RNA in situ) PMID:17148682; 1 more
- fn1b: (Larval:Protruding-mouth, RNA in situ) PMID:23458150
- ghrhrl: (Adult, RT-PCR) PMID:18757498
- adamts12: (Adult, RT-PCR) PMID:25879701
- opn3: (Adult, expression assay) PMID:26450929
- naxd: (Adult, RT-PCR) PMID:41621837
- cyyr1: (Adult, RT-PCR) PMID:21281742
- isca1: (Adult, RT-PCR) PMID:27614751
- ifnphi4: (Adult, RT-PCR) PMID:32285982
- irf1b: (Adult, RT-PCR) PMID:25535281; (Adult, RT-PCR) PMID:28373105
- amer1: (Adult, RT-PCR) PMID:31290212
- fabp1b.2: (Adult, RT-PCR) PMID:19953126; (Adult, RNA in situ) PMID:19953126
- tlr2: (Adult, RT-PCR) PMID:14687933
- insra: (Adult, RT-PCR) PMID:20138234
- ccbe1: (Pharyngula:Prim-25, RNA in situ) PMID:19287381
- col4a5: (Hatching:Long-pec, RNA in situ) PMID:17982451; (Pharyngula:Prim-25, RT-PCR) PMID:37002899
- tlr7: (Adult, RT-PCR) PMID:14687933
- vipr1b: (Adult, RT-PCR) PMID:18757498
- st6gal2b: (Adult, RT-PCR) PMID:30405127
- rxfp1 (relaxin family peptide receptor 1): (Adult, RT-PCR) PMID:21158758
- hsd17b12b: (Adult, RT-PCR) PMID:22061621
- adgrl2b.1: (Adult, RT-PCR) PMID:25715737
- csnk1a1: (Adult, RNA-seq) PMID:41639367
- il6: (Adult, RT-PCR) PMID:36334699
- lypc (ly6 domain containing, pigment cell): (Adult, RT-PCR) PMID:26278158
- st6galnac5b (ST6 (alpha-N-acetyl-neuraminyl-2,3-beta-galactosyl-1,3)-N-acetylgalactosaminide alpha-2,6-sialyltransferase 5b): (Adult, RT-PCR) PMID:30405127
- cyld: (Adult, RT-PCR) PMID:33982884
- s100a10a (S100 calcium binding protein A10a): (Adult, RT-PCR) PMID:18275604
- cldn1: (Adult, RT-PCR) PMID:23726886
- pycard: (Hatching:Long-pec, RNA in situ) PMID:12464617; (Adult, RT-PCR) PMID:39916610; 1 more
- neu4 (sialidase 4): (Adult, RT-PCR) PMID:30405127
- slc2a6: (Larval:Day 5, RNA in situ) PMID:19458281; (Adult, RT-PCR) PMID:19458281
- snai1b: (Segmentation:14-19 somites, RNA in situ) PMID:15932753
- trpc1: (Adult, RT-PCR) PMID:23943873
- cdk7: (Adult, RT-PCR) PMID:17287831
- slc12a10.2 (solute carrier family 12 member 10, tandem duplicate 2): (Larval:Day 5, RNA in situ) PMID:19458281; (Larval:Day 4, RNA in situ) PMID:30515132; 1 more
- slc2a2: (Adult, RT-PCR) PMID:19458281; (Adult, RT-PCR) PMID:19776250
- hsd17b12a: (Adult, RT-PCR) PMID:22061621
- il17rel: (Adult, RT-PCR) PMID:21732179
- lepa: (Adult, RT-PCR) PMID:22841760
- bnc1: (Adult, RT-PCR) PMID:19956727
- s100b: (Adult, RT-PCR) PMID:18275604
- pth1r: (Adult, RT-PCR) PMID:25872007
- popdc1: (Segmentation:5-9 somites, immunohistochemistry) PMID:23019331; (Larval:Protruding-mouth, immunohistochemistry) PMID:23019331
- atp6v1h: (Adult, RT-PCR) PMID:23375000
- st8sia6: (Adult, RT-PCR) PMID:30405127
- tm9sf5: (Adult, RT-PCR) PMID:20820770
- foxd3 (forkhead box D3): (Adult, RNA-seq) PMID:41639367
- slc2a1l: (Adult, RT-PCR) PMID:19458281
- ercc2 (ERCC excision repair 2, TFIIH core complex helicase subunit): (Adult, RT-PCR) PMID:22187342
- rpgrb: (Adult, RT-PCR) PMID:19955120; (Adult, RT-PCR) PMID:26431479
- adgrg2b: (Adult, RT-PCR) PMID:25715737
- cnot3b: (Adult, RT-PCR) PMID:31231471
- uts2r3: (Adult, RT-PCR) PMID:36736605
- micall1a: (Pharyngula:Prim-5, RNA in situ) PMID:21035094
- adgre5b.1: (Adult, RT-PCR) PMID:25715737
- prmt1: (Adult, RT-PCR) PMID:21214862
- mrap2a: (Adult, RT-PCR) PMID:20138960
- opn7c: (Adult, expression assay) PMID:26450929
- adgre5b.3: (Adult, RT-PCR) PMID:25715737
- tlr4ba: (Adult, RT-PCR) PMID:14687933
- adamts18: (Adult, RT-PCR) PMID:25879701
- st3gal3b: (Adult, RT-PCR) PMID:25534026
- icn: (Larval:Day 5, RNA in situ) PMID:18275604; (Adult, RT-PCR) PMID:18275604
- tm9sf1: (Adult, RT-PCR) PMID:20820770
- gpr84: (Adult, RT-PCR) PMID:24704214
- trpv1: (Adult, RT-PCR) PMID:23943873
- crabp2a: (Adult, RT-PCR) PMID:23458901; (Adult, RT-PCR) PMID:15661643
- adgrf6 (adhesion G protein-coupled receptor F6): (Adult, RT-PCR) PMID:25715737
- rnaset2l: (Adult, RT-PCR) PMID:19619322
- ca10a: (Adult, RT-PCR) PMID:26218428
- vdrb: (Adult, RT-PCR) PMID:23029160
- pglyrp2: (Adult, immunohistochemistry) PMID:17892854
- adgre19: (Adult, RT-PCR) PMID:25715737
- cd209 (CD209 molecule): (Adult, western) PMID:19890038
- fgfr3: (Adult, RNA in situ) PMID:29630949
- fstb: (Adult, RT-PCR) PMID:18074148
- ca10b: (Adult, RT-PCR) PMID:26218428
- lss: (Adult, RT-PCR) PMID:24357328
- il10: (Adult, RT-PCR) PMID:36334699
- ftr82: (Juvenile:Days 45-89, RT-PCR) PMID:28603526
- btr22 (bloodthirsty-related gene family, member 22): (Adult, RT-PCR) PMID:25542153
- opn4.1: (Adult, expression assay) PMID:26450929
- tmsb: (Adult, RT-PCR) PMID:30703548
- cxcl11.4: (Adult, RT-PCR) PMID:18778789
- neu3.4: (Adult, RT-PCR) PMID:30405127
- tmtops3a: (Adult, expression assay) PMID:26450929
- s100a11: (Larval:Day 5, RNA in situ) PMID:18275604
- ftr83: (Juvenile:Days 45-89, RT-PCR) PMID:28603526
- adgre5a: (Adult, RT-PCR) PMID:25715737
- kitlga: (Adult, RT-PCR) PMID:23737760; (Juvenile:Days 45-89, RT-PCR) PMID:23737760; 5 more
- col28a2b (collagen, type XXVIII, alpha 2b): (Pharyngula:Prim-5, immunohistochemistry) PMID:26235539; (Adult, immunohistochemistry) PMID:26235539
- col4a1: (Pharyngula:Prim-25, RT-PCR) PMID:37002899
- cmasb: (Adult, RT-PCR) PMID:30405127
- panx1a: (Adult, RT-PCR) PMID:22922822
- foxi3a: (Segmentation:5-9 somites, RNA in situ) PMID:19268451; (Pharyngula:Prim-25, immunohistochemistry) PMID:19268451; 1 more
- matn1 (matrilin 1): (Pharyngula:Prim-5, immunohistochemistry) PMID:24293366
- adamts6: (Adult, RT-PCR) PMID:25879701
- bscl2l: (Adult, RNA-seq) PMID:41639367
- plin6: (Adult, immunohistochemistry) PMID:28244868; (Larval:Protruding-mouth, immunohistochemistry) PMID:28244868; 2 more
- cd83: (Adult, RT-PCR) PMID:24532580
- caspa: (Adult, RT-PCR) PMID:30150286; (Larval:Protruding-mouth, RNA in situ) PMID:28701426; 1 more
- oclnb: (Adult, RT-PCR) PMID:20553723
- pcsk1: (Adult, RT-PCR) PMID:24178295
- csf1ra (colony stimulating factor 1 receptor, a): (Adult, RT-PCR) PMID:34979548
- pparab: (Adult, RT-PCR) PMID:32710562
- itgb1b: (Adult, RT-PCR) PMID:16787535
- aox5 (aldehyde oxidase 5): (Adult, RNA-seq) PMID:41639367
- opn7d: (Adult, expression assay) PMID:26450929
- col4a2: (Pharyngula:Prim-25, RT-PCR) PMID:37002899
- col6a4b: (Adult, RT-PCR) PMID:31882701
- asic1b: (Adult, RT-PCR) PMID:23943873
- calcrlb: (Adult, RT-PCR) PMID:21542008
- nkx1-2a: (Adult, RT-PCR) PMID:38798028
- cygb2: (Adult, RT-PCR) PMID:16199220
- neu3.5 (sialidase 3 (membrane sialidase), tandem duplicate 5): (Adult, RT-PCR) PMID:30405127
- kcnk5b: (Adult, RT-PCR) PMID:24453984
- cldnd (claudin d): (Adult, RT-PCR) PMID:20553723
- adgra2 (adhesion G protein-coupled receptor A2): (Adult, RT-PCR) PMID:25715737
- mkrn2: (Adult, RT-PCR) PMID:21172006
- cmasa: (Adult, RT-PCR) PMID:30405127
- c1qb (complement C1q B chain): (Adult, RT-PCR) PMID:20615881
- jak3: (Adult, RT-PCR) PMID:36291730
- lta: (Adult, RT-PCR) PMID:24269726
- ahr2: (Pharyngula:Prim-5, RNA in situ) PMID:12151636; (Adult, RT-PCR) PMID:12130674
- mboat4: (Adult, RT-PCR) PMID:26226634
- trpc5b: (Adult, RT-PCR) PMID:23943873
- cpt1b: (Adult, RT-PCR) PMID:32720689
- polr2d: (Adult, RT-PCR) PMID:17492136
- col6a4a: (Adult, RT-PCR) PMID:31882701
- tp53: (Adult, RT-PCR) PMID:12859970
- slc2a12: (Adult, RT-PCR) PMID:25326603; (Adult, RT-PCR) PMID:19458281
- csf3a: (Adult, RT-PCR) PMID:24128862
- slc2a3a: (Adult, RT-PCR) PMID:19458281
- cldn30: (Adult, RT-PCR) PMID:23726886
- sdha: (Adult, RT-PCR) PMID:17492136
- tmprss4a (transmembrane serine protease 4a): (Adult, RT-PCR) PMID:21657981
- mc1r: (Adult, RT-PCR) PMID:17707598; (Adult, RT-PCR) PMID:20980662
- dicer1: (Adult, RT-PCR) PMID:26124959
- tm9sf3: (Adult, RT-PCR) PMID:20820770
- sox21a: (Adult, RT-PCR) PMID:21492149
- adgrg2a: (Adult, RT-PCR) PMID:25715737
- oxtrb: (Adult, RT-PCR) PMID:21104292
- itln6: (Adult, RT-PCR) PMID:19100836
- cxcl14: (Adult, RT-PCR) PMID:18778789
- opn1sw2: (Adult, expression assay) PMID:26450929
- cyp2aa4: (Pharyngula:Prim-5, RNA in situ) PMID:18065431
- myb: (Pharyngula:Prim-5, RNA in situ) PMID:15737934; (Pharyngula:Prim-5, RNA in situ) PMID:9630750
- ftr42 (finTRIM family, member 42): (Adult, RT-PCR) PMID:30989427
- ight2: (Adult, RT-PCR) PMID:19931913
- csf1b: (Adult, RT-PCR) PMID:23737760; (Juvenile:Days 45-89, RT-PCR) PMID:23737760; 4 more
- kcnk5a: (Adult, RT-PCR) PMID:24453984
- lmna: (Adult, western) PMID:21479207; (Adult, RT-PCR) PMID:21479207
- naxe: (Adult, RT-PCR) PMID:41621837
- trpm7 (transient receptor potential cation channel, subfamily M, member 7): (Adult, RT-PCR) PMID:23943873
- rhbg: (Larval:Protruding-mouth, RNA in situ) PMID:23594610; (Larval:Protruding-mouth, immunohistochemistry) PMID:23594610
- smyd3: (Adult, RT-PCR) PMID:21887258
- panx1b (pannexin 1b): (Adult, RT-PCR) PMID:22922822
- opn1lw1: (Adult, expression assay) PMID:26450929
- adgrf8: (Adult, RT-PCR) PMID:25715737
- furina (furin, paired basic amino acid cleaving enzyme a): (Adult, RT-PCR) PMID:24178295
- alpl: (Adult, RT-PCR) PMID:32770041
- wt1b: (Adult, RT-PCR) PMID:16292775
- kcnj1a.1: (Pharyngula:Prim-5, RNA in situ) PMID:21262879
- cry5 (cryptochrome circadian regulator 5): (Adult, RT-PCR) PMID:27614751
- slc46a1: (Juvenile:Days 30-44, RT-PCR) PMID:38324257
- lztfl1: (Juvenile:Days 45-89, RT-PCR) PMID:31293455
- slc2a13b: (Adult, RT-PCR) PMID:19458281
- valopb: (Adult, expression assay) PMID:26450929
- stat6: (Adult, RT-PCR) PMID:19961539
- adgrl4: (Adult, RT-PCR) PMID:25715737
- pias4b (protein inhibitor of activated STAT, 4b): (Adult, RT-PCR) PMID:22345667
- cldn33b (claudin 33b): (Adult, RT-PCR) PMID:23726886
- f11r.1: (Segmentation:20-25 somites, RNA in situ) PMID:22815827
- col6a1 (collagen, type VI, alpha 1): (Adult, RT-PCR) PMID:31882701
- amer3: (Adult, RT-PCR) PMID:31290212
- trpm5: (Adult, RT-PCR) PMID:23943873
- il1b: (Adult, RT-PCR) PMID:36334699
- igsf11: (Adult, RT-PCR) PMID:22916035; (Adult, RNA in situ) PMID:22916035
- klhl40a: (Adult, RT-PCR) PMID:23746549
- prkg1a: (Adult, RT-PCR) PMID:30269816
- itln2: (Adult, RT-PCR) PMID:27329687
- ripk1l: (Adult, RT-PCR) PMID:35981661
- atp6v0d1: (Adult, RT-PCR) PMID:23375000; (Pharyngula:Prim-5, RNA in situ) PMID:18836173
- st3gal2: (Adult, RT-PCR) PMID:30405127; (Adult, RT-PCR) PMID:25534026
- tm9sf4: (Adult, RT-PCR) PMID:20820770
- cd40lg: (Adult, western) PMID:19494299
- galnt3: (Adult, RT-PCR) PMID:40306380
- pglyrp6: (Adult, immunohistochemistry) PMID:17892854
- dct: (Adult, RT-PCR) PMID:19659755; (Adult, RT-PCR) PMID:36430661
- adamts10: (Adult, RT-PCR) PMID:25879701
- col28a2a (collagen, type XXVIII, alpha 2a): (Larval:Day 4, immunohistochemistry) PMID:26235539; (Pharyngula:Prim-5, immunohistochemistry) PMID:26235539
- zbtb16b: (Adult, RT-PCR) PMID:26719025
- neu3.1 (sialidase 3 (membrane sialidase), tandem duplicate 1): (Adult, RT-PCR) PMID:30405127
- pde9aa: (Adult, RT-PCR) PMID:32826058
- itln1: (Adult, RT-PCR) PMID:30195915
- trpc4b (transient receptor potential cation channel, subfamily C, member 4b): (Adult, RT-PCR) PMID:23943873
- slc2a11l: (Adult, RT-PCR) PMID:19458281
- ca15a: (Larval:Day 5, RNA in situ) PMID:18322140; (Larval:Protruding-mouth, RNA in situ) PMID:18322140; 1 more
- adgrf9: (Adult, RT-PCR) PMID:25715737
- cldn5b: (Adult, RT-PCR) PMID:23726886
- slc2a11b: (Adult, RT-PCR) PMID:19458281
- hsd17b3 (hydroxysteroid 17-beta dehydrogenase 3): (Adult, RT-PCR) PMID:16216911
- elovl4a: (Adult, RT-PCR) PMID:20601113
- pikfyve: (Adult, RT-PCR) PMID:18558518
- adgrf10: (Adult, RT-PCR) PMID:25715737
- ccl33.2: (Adult, RNA in situ) PMID:29760055
- lyz: (Adult, RT-PCR) PMID:36334699; (Adult, RT-PCR) PMID:36551460
- rdh12: (Adult, RT-PCR) PMID:16938888
- il4r.1: (Adult, RT-PCR) PMID:22547699
- ca8 (carbonic anhydrase 8 (inactive)): (Adult, RT-PCR) PMID:23087022
- rpl13a: (Adult, RT-PCR) PMID:17492136
- aqp4: (Adult, RT-PCR) PMID:20149227
- sorbs3: (Pharyngula:Prim-15, RNA in situ) PMID:24004948; (Segmentation:20-25 somites, RNA in situ) PMID:24004948
- lipca (lipase C, hepatic type a): (Adult, RT-PCR) PMID:24905963
- gjb8: (Adult, RT-PCR) PMID:20737512; (Hatching:Long-pec, RNA in situ) PMID:20737512; 2 more
- adcyap1r1a (ADCYAP receptor type Ia): (Adult, RT-PCR) PMID:18757498
- dhrs12la: (Adult, RT-PCR) PMID:31702067
- col6a3: (Adult, RT-PCR) PMID:31882701
- fpgs: (Juvenile:Days 30-44, RT-PCR) PMID:38324257
- tert: (Adult, RT-PCR) PMID:21347393; (Adult, RT-PCR) PMID:18157659; 1 more
- opn4xa: (Adult, expression assay) PMID:26450929
- zranb2: (Adult, RT-PCR) PMID:26740623
- clcn6: (Adult, RT-PCR) PMID:26327813
- tlr22: (Adult, RT-PCR) PMID:22729906
- itgb1a: (Adult, RT-PCR) PMID:16787535
- tmtops3b: (Adult, expression assay) PMID:26450929
- tyr: (Adult, RNA-seq) PMID:41639367; (Adult, RT-PCR) PMID:36430661
- adgrg9: (Adult, RT-PCR) PMID:25715737
- ccl33.3: (Adult, RNA in situ) PMID:29760055
- cep55l: (Adult, RT-PCR) PMID:25667221
- cry3b: (Adult, RT-PCR) PMID:27614751
- st6galnac1.2: (Adult, RT-PCR) PMID:30405127
- si:ch211-213d14.3: (Adult, RT-PCR) PMID:31043511
- bdnf: (Adult, RT-PCR) PMID:15153250; (Adult, immunohistochemistry) PMID:35563087
- ppp3ca: (Hatching:Long-pec, RNA in situ) PMID:20652955; (Larval:Protruding-mouth, RNA in situ) PMID:20652955
- st8sia7.1: (Adult, RT-PCR) PMID:30405127
- sox9a: (Adult, RT-PCR) PMID:15818483
- actb2: (Adult, RT-PCR) PMID:17492136; (Adult, RT-PCR) PMID:21281742
- cldn36: (Adult, RT-PCR) PMID:23726886
- angptl1a: (Adult, RT-PCR) PMID:15939380
